Organism: Homo sapiens
Source: GTRD 20.06 (part 3 of 12)
Method: at least one ChIP-seq meta-cluster of the factor in the promoter, -1000 to +100 bp from the transcription start site

Bound genes, continued:
ASNS, ENSG00000241651, TRBV6-6, PARP16, LOC107985876, SLC4A9, ZNF532, CACNA2D3, CEP131, XRRA1, UBE2R2, ENSG00000231684, ENSG00000233203, AC130895.1, CLDN1, RBM12B-DT, LINC01206, ENSG00000243027, ENSG00000266673, LINC01946, NOL4L-DT, FEZ2, SLC6A20, DDC, AC018755.1,
LINC01431, KCNMA1-AS1, ENSG00000263345, ORC3, GALNTL6, FKBP15, AIG1, ENSG00000236056, ALKBH7, ERICH5, ENSG00000232491, LOC375196, ENSG00000237609, PHLPP1, HMGN1P6, AC114803.1, NIT2, MTFP1, SNORD84, AL035425.2, OR1X1P, PNMA5, AC004471.1, RN7SL113P, ZNF362,
NKX6-2, ENSG00000257052, ZDHHC15, RPS3, RNU6-347P, SNORD1B, TVP23C-CDRT4, PFN2, TUBA1A, LOC105376588, NPY2R, GCNT4, ENSG00000267335, CFAP73, STC1, ENSG00000228393, POGLUT3, RHBG, LINC01372, HS6ST1, ENSG00000225365, EDEM3, PEX10, AL365436.2, TBX5,
SLC13A3, MAPK14, KRT18P27, AC092296.4, AKAP4, ENSG00000258352, ENSG00000257404, YTHDC2, GNPDA1, LDAF1, MIR3176, MGAM2, MIR4457, ARL15, ZNF77, ZACN, DHX57, AGMAT, ENSG00000259555, THOC1, ADCY4, ENSG00000215467, ENSG00000219681, LINC02248, MIR4711,
ENSG00000225447, TCHH, CHD5, VSNL1, AC092674.1, CAMK2N2, HNRNPKP3, ENSG00000223419, TRDD3, ENSG00000266718, ENSG00000242062, AC104964.2, TTLL5, BPIFB9P, ENSG00000254537, NUP43, RNA5SP491, ENSG00000231916, LOC124906141, AC096736.1, PMPCA, RNA5SP45, ZNF735, AP001266.2, ENSG00000283625,
SCYL2, CECR2, ENSG00000182621, FCGRT, AL031651.1, BANK1, ENSG00000218617, CCNH, AL355297.2, HTR3A, RNF181, LOC101927845, CCT6P3, TCOF1, GLUD1P3, LOC100420944, AC007463.1, HMBS, LOC124900193, KDM5A, C1QL1, LINC01849, AL133240.1, ENSG00000230339, LINC01736,
CSGALNACT2, RUMY2, AC022916.1, DAXX, LINC00937, RNU6-283P, RPS18P5, RNA5SP152, KCMF1, PPP2R3A, ENSG00000226253, DBR1, HDAC2, ENSG00000225746, PRTG, LAGE3, BARHL2, CPSF3, EVC2, C8orf82, ANKRD20A5P, ENSG00000271857, IGLV7-43, LINC02790, ENSG00000254860,
KLHDC8A, SERAC1, ADGB-DT, AC015923.1, TAFA2, ENSG00000204055, BHLHE41, RUSF1-DT, TTC39A-AS1, INKA2-AS1, AL139120.1, ENSG00000257390, WDR55, TMEM238, ENSG00000256248, BCL11B, ENSG00000224647, DSCAM-AS1, KRTDAP, RNA5SP320, ENSG00000238108, CCDC146, TOMM40L, CENPH, SLN,
LOC124900531, AFG1L, ENSG00000239443, TASOR2, SRSF11, MRPL32, PPL, ENSG00000276530, ST8SIA5-DT, LOC101930100, APPL2, RNF19A, AC245036.5, ENSG00000220660, WASL, TFAP2C, MIR4456, PRND, TRBV6-1, DCTN6, ZNF800, SF3B6, GDI2, TDRKH-AS1, ENSG00000223768,
TERB1, SLC27A4, AP002893.1, ENSG00000277553, ENSG00000277599, DENND1C, USP44, MMP15, AC005786.2, SMG1, PRMT1, KCNK13, PACS1, MIR139, LINC01342, LINC03064, DTL, TRIB1, ENSG00000249435, FOXRED2, CT70, ENSG00000251504, NAXEP1, ZFAT, SMIM45,
GPR179, FEZF1-AS1, PDCD6, MIR4484, AGAP1-IT1, RNU1-131P, FAM149A, RNU6-823P, ANKRD18FP, ENSG00000250403, TMEM132E-DT, ZNF423, SDAD1P1, SHLD2P1, NDUFB2, LDLRAD3, FEN1, PIGU, ENSG00000253535, ANXA6, RN7SL197P, H1-5, ENSG00000270997, PXN-AS1, AC078852.2,
ENSG00000283149, KNL1, BRINP3-DT, TMEM132A, ACAP2, CLTCL1, ADORA1, RN7SL429P, SDR9C7, ENSG00000259316, RPS14P6, MASP2, ARHGDIA, NDUFB11, SRRM1, DDR2, SYTL2, RN7SL170P, CDC26, GPSM3, AC002456.1, LY6S-AS1, FBXL22, MBNL2, LYRM4-AS1,
NAP1L1, ENSG00000273345, ENSG00000260274, DTD2, AC027808.2, TAS2R5, CTBP1-DT, ENSG00000231937, TLCD3B, KRT75, KCNIP1, DIPK1B, LINC02439, LOC121627959, GPRC5D, RNU6-481P, AC138811.1, PRAF2, AC091062.1, TMEM64, COPS7B, LINC01090, AL356753.1, RFX8, ZNF175,
GNB1, IER5, FRMD3, IL15, TMEM11, RN7SL837P, ENSG00000272502, LINC01044, AP003555.2, MAPKAP1, MMUT, ENSG00000278324, IL6, PIM1, FLOT2, TCAP, ENSG00000240524, AC023669.1, SPACA5, MIR597, ENSG00000255790, ALG1L11P, MTCL3, C2CD4B, ZNF331,
EIPR1, MIR3913-1, AC116351.2, AC023115.1, ENSG00000237642, GPR33, TMEM115, B3GAT1, ENSG00000267733, AL353651.1, ENSG00000203706, TMEM14C, PLEKHB1, DLEC1, CYC1, ENSG00000254518, GTF2IRD1, ENSG00000235338, CEBPG, AC005332.2, RPL6, TEX26, MIR4726, FAM120B, RER1,
VPS13A-AS1, CYP2B7P, PHETA1, RPS2P42, AC113194.1, AC026458.2, AC018445.1, KCNT1, BX323046.1, KRT23, ENSG00000264668, AC100836.1, AL359878.1, TIMM23, MLLT10, RAB11FIP1, LOC124900609, ENSG00000271251, AC107396.1, AGFG2, SCUBE1-AS1, PIK3R4, LOC124900375, ENSG00000279082, ENSG00000235586,
TSEN2, PTK6, ENSG00000229299, USP13, RTEL1-TNFRSF6B, FRMD5, ANKRD34A, UQCRC1, WDR19, MIR4291, KRT18P63, ENSG00000225302, SRBD1, ENSG00000272692, CLCF1, ENSG00000254489, ENSG00000250760, CHRNB4, LNCOG, ENSG00000267125, ENSG00000280331, ENSG00000280365, RNU6-411P, AC020980.1, WDR86,
NLGN1, LOC124906135, ENSG00000226595, ANKRD30A, ENSG00000256424, CLPB, RPL37A, NCLN, MRM2, SLFN13, MAPRE1, ENSG00000278949, ENSG00000249846, CLCC1, COX7A2L, ZC3H4, SUGT1P4-STRA6LP, ENSG00000272407, ENSG00000229386, CLPX, CIMIP1, ENSG00000277583, ENSG00000225981, HTR1B, ENSG00000249819,
ENSG00000283151, TYW3, AL359397.1, MIR150, TMEM126A, OR2H1, ZNF433, HOXC9, AC008438.2, ENSG00000245910, RBM26-AS1, AC091564.2, GPATCH4, KC6, ADAMTS16, ENSG00000263809, ENSG00000233509, NKPD1, GPATCH1, AC128709.3, IFI30, TCEA2, TRIM27, AKNAD1, MTLN,
LOC101928087, SYTL5, ENSG00000242687, CHIT1, ERBB3, UGT2B4, ENSG00000224689, AC007495.1, SCIRT, ENSG00000264458, CACTIN-AS1, RPS8P4, MBLAC2, ENSG00000231703, METTL2B, MRPL13, USP27X-DT, TPP1, DENND10, RPL13AP5, PSMC4, LINC01169, RAB5A, DAB2, H1-2,
SPTBN5, GPR83, PEX2, LOC124904544, KRTAP10-4, HOPX, AC006369.2, OR5AP2, AC079612.2, CALY, FUBP1, MIR3186, MTNAP1, MARCHF10, ENSG00000215177, P3R3URF, AP005131.2, EIF3M, CLCN3, HDDC2, ENSG00000259864, EDIL3-DT, PRRX1, RN7SL211P, MED28,
ENSG00000258743, BLM, CCNO, TDRD7, ENSG00000225205, ENSG00000218672, LGR6, ENSG00000242602, ENSG00000227803, XXYLT1, KIF1C, ENSG00000236176, SNAI3-AS1, HOXA5, ENSG00000258728, TAS1R1, ATP6V0C, ENSG00000270919, ENSG00000268133, HYCC2, ENSG00000213785, CARD11, TRBV4-1, ENSG00000236505, RPS23,
FAM222A-AS1, RPL21P69, RND1, ENSG00000231124, ZNF429, CALCA, ENSG00000212961, MS4A14, ENSG00000249898, LINC01664, AL109945.1, SLC25A47, IPO11, LINC01648, ENSG00000269546, FAM227B, AC006435.1, EML3, SAPCD1, KCNIP3, AC104758.4, LINC01909, HSPE1P24, AC009542.1, AVPR2,
ENSG00000235510, ENSG00000248993, ENSG00000249572, SNORD116-21, ENSG00000255977, CCDC83, RAB10, KRTAP4-9, CCDC138, ZEB2-AS1, ENSG00000204352, ENSG00000258744, RPLP0, ODR4, GPR141, LINC02052, ENSG00000280187, PEX16, DOCK1, QDPR, ENSG00000231228, TRPM4, GPRC5A, SPIB, AC087289.5,
TRAPPC9, DPP9, CGGBP1, IFRD2, ZDHHC11, SYNPO, SLC26A8, ENSG00000236258, TSPAN11, TNFSF11, SNHG18, AC005013.1, ENSG00000279030, RWDD2B, ENSG00000255356, NUDT1, UXT, H3C11, AL645608.1, USP32P1, KRT18P39, PRKACA, GRB10, LINC00857, ENSG00000282995,
ENSG00000261458, RHOB, AC016876.3, ZNF541, ZNF816-ZNF321P, NDUFS1, LCP1, AKR1A1, ZNF426, SLC71A1, MBTPS1, AL133232.1, AC008760.2, GPR15LG, AC007389.5, DMBT1L1, WDR87BP, CPSF1, AL139246.5, RPL22, TMC7, LINC01497, TPTE2-AS1, ENSG00000257808, LGI2,
ENSG00000251526, AL136985.2, CORO7-PAM16, AC032011.1, KRT223P, ENSG00000271991, TMEM116, H3P11, AC015726.2, CPSF4, CEMIP, CCDC71L, ENSG00000265818, ERVH48-1, OR3A1, VNN3P, ENSG00000224604, TIGD7, AC129492.2, PDE4DIP, LINC00624, DENND4A, ENSG00000274414, ARHGEF1, TRAV2,
ENSG00000272980, ENSG00000228829, SMPD4, SMIM43, MT3, ENSG00000269961, CLEC11A, SNORD114-1, RPPH1, C11orf97, ENSG00000269588, SLC35B3, KCNJ11, LINC01007, AC008738.3, KLF4, LINC02982, AC068286.1, CNIH4, ENSG00000230216, AMOTL1, ENSG00000155070, LOC124900247, LENG8, KRT79,
RN7SL447P, ENSG00000229213, AC079598.1, LGALS16, SPIDR, ENSG00000159712, NTRAS, INO80D, TMEM135, ENSG00000267778, SERINC2, H3C1, AC011474.2, ENSG00000271508, TLE6, LCK, ENSG00000253798, ENSG00000280046, SAMD4A, DUSP13B, STAT5A, AC100793.2, HOXA10, VRK3, OTULIN-DT,
PLSCR2, SBNO1, LOC124900414, ARHGAP12, ENSG00000257830, HSPA6, MIR454, ZSCAN5A, MUC13, CARNS1, ARK2C, ENSG00000213050, ENSG00000232925, BANF1, AK9, ZNF558, H4C5, BAP1, ENSG00000256377, CAMK1, TLL2, CYP4A27P, ZSCAN21, ENSG00000273331, ADH7,
AP005242.3, STAT4, MDN1, ENSG00000230438, ENSG00000273106, SYNPO2L, MRPL42, LOC124903031, PCDHB2, WARS2, ENSG00000258982, LOC105372430, ENSG00000248283, PRRG3, ENSG00000277544, RSRP1, BRD7P5, EREG, LNX1, CNGA4, VAPA, NEMP2, ENSG00000232624, AC005696.1, NBPF14,
AC022164.1, CFLAR-AS1, IGLV3-19, MOB1A, RAD51B, AL355310.3, SIGLEC6, AC133919.2, TMPO, RHNO1, ENSG00000237879, ATP12A, ENSG00000205312, LRRK2, ERMP1, KLLN, LOC105377203, ENSG00000242960, CTSZ, SQOR, AL662797.1, TTYH1, RBM10, ALK, ENSG00000279601,
DEFB131B, MIR125A, AC007327.2, NAPG, AL121992.2, CSF3, SLC13A2, AC022201.2, PIWIL1, HBZP1, RNU6-611P, REM2, SLC25A5-AS1, ENSG00000233846, RPS15AP23, ZFP41, TOB1-AS1, SFRP1, ENSG00000213016, AC024651.2, ENSG00000273658, ENSG00000261227, AC008635.1, HES4, MIR4304,
STMN2, CABP2, RNU6-450P, LINC01152, ENSG00000182625, SHISA2, TRGV9, ENSG00000224366, ENSG00000257545, KBTBD6-DT, OTP, PLAA, ERN2, MIR323B, RNF126, KCNC4, BLTP3B-DT, KRT12, TMEM131, CHST10, ECT2L, RN7SL520P, NALCN, ENSG00000227008, TRIM62,
AL391069.3, CCNYL2, MAP4K1, KLK14, AL592295.4, PHYHIP, ABCG1, CYP1B1, CISD3, TTL, RAP1GAP2-AS1, GPR17, SLC25A39, AC012307.1, TP53INP2, C16orf95, COCH, ENSG00000224886, MIR4490, TRBV20OR9-2, CEMP1, LOC100421364, AEN, TRNP1, FYRD1,
NACAP2, ZNRF1, ACAD11, SNORD96A, ZNF692-DT, ENSG00000258090, CAMK2A, MIR141, ENSG00000226183, RGS8, AC044802.2, EMILIN3, ENSG00000215368, FHL1, MIR93, ENSG00000271361, MNAT1, ENSG00000227671, PLSCR5, LAMA4, VAMP3, FEM1C, ARPC5, PARAIL, AC048383.1,
AC009955.4, AC108673.2, VANGL1, AC113346.1, BCO2, ENSG00000273618, BRF1, MIR4251, ZNF577, CNOT6L, NPHP3-ACAD11, LOC124904522, AC005618.1, AMPD1, LZTS1, AC124067.1, KATNBL1, TUBB6P1, AC010632.2, ENSG00000283182, ENSG00000234699, RN7SL582P, HLX-AS1, AC090559.2, CYP51A1,
CERKL, MRPS11, PTDSS1, AC100791.3, ZNF860, ENSG00000241754, ENSG00000253395, ENSG00000215223, CACNA1G-AS1, MOSPD1, TRAJ57, PIAS4, DAPK3, DSCR9, LOC124903615, GGNBP2, NEUROG2, ENSG00000272250, MIR4635, NEK10, ATP5MFP7, SLC35D1, AL596442.2, EDA, FLRT1,
ENSG00000271192, RIPK1, TAF8, DOCK3, KCNK9, CCDC30, SLC25A38, LOC124900316, AC007686.3, ENSG00000237099, DSCR10, AQR, GFPT1, MRPL11, SLC67A1-AS, PPP1R1AP1, ZFAND2A, SATL1, MAN2B2, KRTAP19-3, SLTM, RPS2P32, ADM2, CD109-AS1, P2RX5-TAX1BP3,
AC020978.3, HNRNPA1P29, TRIM29, AL049840.4, LINC02331, MSS51, PAQR5, JAGN1, AC004877.1, HCG9, ZNF66, DDX11L5, RPL7, HOXB3, TIMM10B, HAVCR2, CRYBA2, AP001434.1, AC022113.1, DDX23, ARHGAP20, GLRX3, CP, AC115618.1, SEC24D,
MAP3K20, ZNF354A, NSG1, CHEK2P2, ENSG00000158169, ENSG00000213450, LOC124902596, AC091163.1, B3GAT3, SUDS3, LMLN, CARMIL1, ZNF438, LINC01668, ENSG00000251593, H2AC7, ENSG00000271365, SEC24A, HNRNPA3, ANKRD53, ENSG00000231113, PIM2, ENSG00000225978, MT-TL1, SGO2,
PITX1, MATK, TATDN1, AC073257.1, MIR874, NOC2L, SPOCD1, AC023403.1, BMERB1, ENSG00000237137, ACTR2, CYP2A7P2, HDDC3, CRIPT, RNU6-1130P, MIR6088, LINC02273, PCK2, AC022154.1, MIR6075, FETUB, ZNF559-ZNF177, PAWRP1, FAM86FP, LINC00929,
RIGI, ENSG00000235674, RASA4B, AC243773.1, STK31, RNVU1-3, AOPEP, ZNF878, CCDC33-AS1, NDUFB7, COPG1, TRAF5, ENSG00000254811, AL365356.3, MUC6, CTPS2, TICAM1, FAM25EP, MIR1286, P2RY6, ENSG00000228807, IGHVII-30-1, OSBPL3, KRT85, AC011586.1,
RNASEK, ENSG00000215398, AC009152.1, PPP3R2, NUTM1, TSR3, BPGM, ME3, TMEM150A, AC025271.3, TOX4, DCTN1-AS1, SUSD4, ENSG00000233576, CCDC127, AC126177.3, FGF8, ENSG00000267063, MEIS1-AS2, DPEP3, SCAANT1, KHDRBS3, AC007663.4, MRPS17P1, MEOX2,
ENSG00000177261, C11orf21, VPS26A, ENSG00000239792, AP006287.2, RPL31P34, ANKRD23, AC006262.3, PYCR3, IMMT, LAIR2, LYPD6, TIGAR, ANKRD36, EIF1AD, IGF2R, CTAGE14P, HMGB1P50, ENSG00000224735, AC005381.1, B4GALNT3, PON1, GTF3A, MIR4463, GNG13,
ENSG00000263369, HOXB-AS3, ENSG00000243501, TMX2-CTNND1, AP003396.3, MKNK1, ENSG00000250684, ENSG00000283310, KLHL2, LINC02213, RUNDC3B, ZDHHC22, RRN3P4, AC009159.1, ENSG00000258384, ENSG00000227397, TRBV14, AC078880.4, CRACR2A, DARS2, LOC100507250, LEMD1, PUSL1, ZNF599, EHD1,
MIR663B, BORA, ENSG00000251363, AC012560.1, ENSG00000248590, ENSG00000263798, ENSG00000276975, GPA33, ENSG00000280295, RNA5SP328, STX18-AS1, IQSEC2, AP001442.1, CASP6, GOLGA2P11, DCTN2, RN7SL44P, ENSG00000237121, ENSG00000233695, RORC, SNHG16, BTG4, ANKRD11-AS2, PSG4, AP1AR,
NFYC, AC073389.1, ENSG00000254150, MIR3150BHG, BEND6, AC244517.11, ENSG00000215790, GPLD1, TRANK1, PSG11, ENSG00000176007, LINC01291, BARX1, ENSG00000261416, LAP3, CTC1, CFL1, MIR6759, DLX4, SYN3, ARMH4, MIR376A2, HSBP1L1, PGAM3P, UFSP1,
RNU6-335P, AL138812.1, NUP210L, TMIGD3, ZNF318, GBX2, RBBP8NL, ENSG00000256206, RIMS4, DCLRE1B, INSYN1, SHISAL2A, CCN5, TTC24, ARRDC1, TMEM198, AC010761.5, STAC, SHISA6, WNK4, MEMO1P4, EEF1B2P2, RGS14, LINC02014, SETBP1-DT,
ENSG00000225511, ENSG00000228274, AC005096.1, BCAS4, INPP5K, ENSG00000279650, GML, RNU6-678P, ENSG00000273782, PRKD3, AL669970.2, LOC124907725, CCDC184, CNOT4P1, MIR3936HG, HLA-F, SF3B5, AL162386.2, USP5, M6PR, PRKX, ARHGAP25, ERBB4, GABRR1, NECTIN1,
SPATA8-AS1, CXCR1, ZNRF2, UBL4A, USP38-DT, ENSG00000184012, ENSG00000187172, PCDHA9, AF106564.1, ENSG00000243402, NKX2-4, ENSG00000234588, ABRAXAS1P1, SLC45A4-AS1, LINC01531, LINC01227, ENSG00000236480, LINC01607, B3GNT5, MIDEAS-AS1, BX322557.1, GNA15, ENSG00000272381, TSC22D4, FLJ30679,
AC006111.2, LINC01970, ENSG00000229999, ZNF511-PRAP1, ENSG00000259434, NUTM2B-AS1, MTND3P12, ENSG00000240107, RAP2C, PCDHA8, ENSG00000260156, ENSG00000223617, NFIB, AC007100.1, AC017006.1, ENSG00000279930, GTPBP1, PAICS, TMLHE, ATP6V0B, COPRS, ENSG00000236790, FAM86B3P, LHX1, BLVRB,
ENSG00000167459, RNU7-52P, ENSG00000231728, ENSG00000254265, DEFB132, KRT8P15, EIF4E3, TPI1, RPH3AL-AS1, ZNF487, KIZ, GABRB3, ENSG00000177770, CIMIP7, LCE3C, MICA, ACAD10, ENSG00000184303, LOC105374629, ENSG00000239763, EVPL, ENSG00000133961, ZNF295-AS1, ENSG00000230294, ENSG00000226510,
LAD1, ENSG00000225344, ENSG00000232167, BTG3-AS1, SPATA16, RAB27B, NPLOC4, SFXN3, PABPC3, UVSSA, FMN1, ENSG00000270679, ENSG00000231612, MSC-AS1, MTFMT, SNX15, ZNF37BP, EIF4ENIF1, VAC14, MYO1B-AS1, LGALS4, FAM177B, ENSG00000227438, AL021878.2, AL161729.1,
PRKAR2B, LOC124900564, METTL18, TMEM50B, ZNF700, CPLANE2, TNR, ENSG00000270434, PGAM1P5, ENSG00000213117, KRT8P21, SLC22A8, ENSG00000235748, CAP1P2, SIRPD, SUGT1P3, CSP2, ENSG00000280053, ENSG00000232114, MIR4253, FRAT2, IQUB, ENSG00000253720, WWP1-AS1, UBE3C,
KLHL25P1, ENSG00000259269, UNC80, RAB33A, TMEM184B-AS1, CREBRF, POU2F1, CLMAT3, SCN2B, AC090510.2, SLPI, ENSG00000253086, SHISA5, VPS13B, CEP104, PPP4R2P5, HSD17B1-AS1, DIDO1, SNX32, RNA5-8SP2, AL499627.1, SLC1A7, KLHL25, MIR4686, SPINDOC,
SIGLEC9, SELENON, ZNF169, SMIM1, LOC124903629, LIPG, GNAO1-DT, MRPL49, SRRD, LINC02506, ENSG00000249141, CDH24, FTH1P6, DUTP6, ICE2, PTMA, LOC100420214, AC089998.4, MTMR14, ENSG00000242244, AP1S1, BRMS1L, AC073896.4, CDC42BPA, OSBPL9P1,
SPATA7, ENSG00000226148, AL606468.1, ZNF607, LOC440180, AP000997.2, CPNE9, KCTD7, HEIH, AC091965.1, EMC4, ENSG00000277511, AC005394.1, TMEM200B, ZMYM4, ACTL8, MIR4477B, LOC124902995, UBE2V2, ENSG00000282840, PIK3CD, ENSG00000231699, RTL8B, FAM50B, FCSK,
ENSG00000256343, FAM117A, ENSG00000269388, DNMBP, ENSG00000120341, ENSG00000282907, ENSG00000272921, GAL3ST3, KLHL41, AC006115.1, AL117335.1, RILP, FLCN, SAP18P3, SCN11A, SLC29A4, PTPRG-AS1, PLEKHA6, ZBTB7B, AC239800.2, MIF4GD-DT, AC074135.1, CD3G, NECAB2, AP001625.2,
AC006460.1, FIP1L1, LINC02418, AC087463.1, ENSG00000233979, AC087190.3, ZNF114, DCAF12, LOC100631243, SERF2, SNORA72, RPL36AP27, MAMLD1, PAIP2B, DYNLT1, ZNF548, RPS20P29, PDLIM2, MAEL, ENSG00000263366, HJV, STXBP5-AS1, ENSG00000256779, TCEAL7, DENND2B,
IGLV8-61, RARRES2P6, GMIP, ELAPOR2, ENSG00000233829, MIR4290, LOC124900275, TREML2, IMP3P2, ENSG00000267980, NETO2, AL445531.1, RIN2, CZIB, ENSG00000280440, RPL22P3, PABPC5-AS1, RAD21, ODAPH, ENSG00000256196, AC093520.1, RGL4, COX7C, RN7SKP2, KIAA0232,
ENSG00000229087, LCN15, RPL30P9, NR4A2, TTC3, PLPBP, RPL35, MIR1197, RBM42, SGK3, AC099344.2, RPL26P34, RPS27AP19, HCG15, RPS2P24, PSMA7, NSDHL, HSH2D, NRAS, ZNF416, AL357558.1, ENSG00000258740, ENSG00000266535, TRPM3, AC125421.2,
ENSG00000215838, GABRQ, DCTD, AC010319.4, ENSG00000224277, ENSG00000235555, ENSG00000260173, ENSG00000243993, ENSG00000205018, NMT2, TDG, U47924.1, ENSG00000250634, PCDHA1, DBNDD2, EXO1, AL157392.3, ENSG00000225169, ENSG00000258656, PDCD2L, STXBP5, ENSG00000254735, LOC100419859, AL135902.2, EIF2AK2,
FAM135A-AS1, AC026471.1, DNAJC21, RNU6-1205P, WASHC3, ENSG00000278934, CFAP90, ENSG00000183148, SCNN1A, MDM2, ENSG00000232943, TENT4A, TM4SF19-AS1, OTX1, ENSG00000238221, PPARA, RPN2, ASS1P12, LZTFL1, RN7SL162P, ENSG00000275945, EDIL3, ENSG00000236445, AC144836.1, OR6C65,
CKMT2-AS1, ENSG00000241353, HSFY1P1, ITM2C, AC009955.2, ABCC2, RGMB, ENSG00000269469, AC069503.1, RN7SL88P, PPP2R5CP, MIR1228, CYP4F26P, TBPL2, LINC02875, POPDC1, TNFSF4, SVIL-AS1, OSM, ENSG00000266397, ENSG00000263887, ENSG00000277108, RPL3P13, FCGR2A, BIRC6,
CDC5L, ENSG00000255585, LOC102723536, CCSER1, MCM8-AS1, ENSG00000261553, ENSG00000230729, ENSG00000279692, TDRP, ENSG00000255418, APOBEC2, KIAA0825, CACNA2D3-AS1, HP1BP3, ENSG00000271315, OASL, FAM110B, IRF3, MIR520G, MT-TH, EFCAB11, RN7SL470P, FN3K, ENSG00000204685, NOXRED1,
ENSG00000246889, TKTL2, PHC3, AL031775.1, RN7SKP152, MIR99B, ENSG00000249601, CCDC9, GLB1L3, IGHV3-42, LINC02420, VASN, ZNF775, ENSG00000183022, ENSG00000242017, LINC01508, ACTG1P14, FP325332.1, ZNF597, NUDT19, SIRT6, AC011516.1, SNAI3, ENSG00000254320, ADTRP,
DRC12, CELP, RUNX1T1, RNF157-AS1, CDKAL1, AC004801.3, LOC124904695, RNU6-930P, ANXA8L1, REL, NFKBIZ, ZNF217, KDM5D, COPZ2, LOC101928295, TARBP1, SPARC, ENSG00000266969, MIR17HG, ENSG00000223509, ENSG00000232736, DCAF1, HSD17B8, SLC35E2B, ENSG00000279364,
PLA2G10P1, AC011815.2, ENSG00000224463, AL023881.1, SNORD35B, CEP192P1, PRDX3, HGSNAT, HSPA2-AS1, ZNF138, MAD2L1BP, RBPMS, GLIS1, AC018653.1, UNC79, ENSG00000279039, FBXO31, ENSG00000283219, GEMIN5, MAGOH, ZNF16, ENSG00000229948, FOXO6-AS1, RNU6-969P, RPS10-NUDT3,
ENSG00000275198, ZBTB8A, ENSG00000280032, ENSG00000254719, RNF135, SOCS5P1, C5orf63, LCE3D, HAGLR, UBA1, ENSG00000259315, BNIP3P9, CENPT, NCBP3, ENSG00000166272, MRPS18CP7, RTN1, ENSG00000226465, FOXN3-AS2, SEMA6C, MAPK9-DT, STK16, AC021016.3, AC124066.1, LOC107984918,
UBA6, GPR78, DOCK10, MSANTD2-AS1, ZNF322, MAN1A1, IMMTP1, LIAT1, LOC100419572, ENSG00000254151, ENSG00000260526, RGS17, RAPGEF1, ENSG00000238063, TRAFD1, ADCY1, PLEKHD1, LATS1, MIR328, MAN2A2, MYL6, TSPAN13, LGALS12, TMEM191A, LOC105370941,
PSG7, ENSG00000257570, ENSG00000214727, ARID4A, CLXN, GOSR1, PLPP5, UPK3B, NEFM, RPL7AP12, SLC22A4, LOC101928796, GRIN2C, ENSG00000224411, AC021242.3, CKAP2, M1AP, AL049874.3, FAM230C, CDHR2, AMN1-AS1, LOC105375826, MIR4259, LYNX1, AL360270.3,
LRRC37B, GRPEL1, ENSG00000276206, CPLX3, SUSD2, NDUFB4, ERG28, JAM2, ENSG00000271711, AP000240.1, RAB8B, TBC1D3P5, USF1, ARHGEF16, PPARGC1A, AL008718.3, MAD1L1, ATOSB, ENSG00000280135, MAP7, AC022884.1, ENSG00000255864, SNAPC4, WDR4, POU6F2,
AC015802.4, ECHDC3, AC079600.3, SLC30A1, KYNU, PCDHB11, PLK1, CBR4, LOC643307, TNFRSF9, MRPL16, KAT7, CASP7, AC002056.2, XPNPEP1, SNRPF, ENSG00000281808, BCL2L1, COX4I2, SORBS2-AS2, LINC01999, DEF6, ENSG00000283162, PSMC3, HIP1R,
MIR324, ENSG00000240338, TTLL13, ENSG00000239641, SLC51A, ENSG00000277465, ENSG00000214772, NINJ2, ENSG00000268230, ADARB2-AS1, ENSG00000229357, ENSG00000237945, RBM15, AP003718.1, SALL4, AC026740.1, ENSG00000235581, ZNF22-AS1, RNF217, ZNF407-AS1, LYPD5, CFAP45, EYS, ENSG00000225522, MSN,
ESCO2, U62631.1, RPL7P7, RN7SKP160, PLEKHG5, TMEM209, SNAPC1, ENSG00000275944, TUB, CATSPERE, SPATA20, ENSG00000236533, AL365356.4, OAT, ENSG00000273167, GRAMD2A, CYP2AB1P, TRPM8, SOX7-AS1, ANO3, AC006967.3, NGDN, ZBTB20-AS1, ENSG00000216621, FUNDC2,
RNA5SP275, NONO, ANKRD20A11P, ENSG00000213857, GIMAP3P, ZNF280A, DEFB114, MIR6799, TENM2, LINC01572, ZNG1E, AL604028.1, LARGE2, FHOD1, ENSG00000279956, CHAC2, TMEM50A, ZFP37, FAM241A, ENSG00000236857, SLC30A10, ENSG00000226226, DNLZ, LINC02396, KRT18P38,
GNG12-AS1, NRG1, AL121890.5, RCHY1, SH3RF3, KRT33B, PRDM10, ZNF687, ENSG00000261884, AL157400.1, ENSG00000252850, SLC25A18P1, AL161645.1, IGF2BP2-AS1, ENSG00000215349, NAPRT, RHOQ-AS1, SYNC, UBN1, LINC02547, AGFG1, AL512604.3, SRRM5, GP6, NAP1L5,
RBM47-AS1, UBXN10, ENSG00000235943, F2RL3, LINC01149, ARL1, MAOA, AC080011.1, FRRS1, ENSG00000231827, CETN2, PCOTH, LGALSL, ENSG00000164053, TOP1MT, AC106820.4, ENSG00000260909, ENSG00000234352, ENSG00000260910, MPND, BST1, ABHD14B, FAAH2, C5orf24, AC008443.3,
ENSG00000251105, GTF3C6P3, AC211433.2, SURF6, ENSG00000254336, PTGER4, MRPL21, EOLA1, CHMP1B2P, CYP4A11, ENSG00000280153, ENSG00000227163, ENSG00000255507, ENSG00000232230, CCL17, PRPF8, KCNQ5, LINC02154, METTL21A, IL1B, FCRL3-AS1, NUDT7, LINC01898, MISP3, SOWAHD,
PNMA2, ENSG00000227497, MIR3147, AL662844.3, LINC02321, CCNB1, ENSG00000242908, AC012510.1, SNHG17, AC129915.3, OXGR1, ENSG00000203546, CEP85L, AC012531.1, UBASH3B, LOC105372747, LOC124901220, VTA1, POLN, PTGIS, FERP1, ENSG00000233347, AL139193.1, HEBP2, ENSG00000248821,
ENSG00000261727, EIF4EBP3, ENSG00000242531, AC012555.2, LINC00868, PGRMC1, AC084018.1, AC010729.2, CHD8, AL731661.1, Z97200.1, KNCN, DNAJC22, LINC01109, VN1R71P, WDFY4, ZNF678, GRB14, TMEM220-AS1, CEND1, MYT1, CLOCK, MIPOL1, ENSG00000236021, ANKRD17,
REDIC1, LINC02218, PRELID3B, CDC42, RPL7AP10, CNTRL, ADRA2C, ENSG00000213452, ENSG00000267303, ENSG00000236583, PRR20A, LINC00652, ZNF132, SRSF5, ENSG00000265356, LEFTY3P, AC100791.1, SLC1A1, ENSG00000236591, MIR3929, POLR3GL, EXOC5P1, GPR39, ANAPC2, PCGF3,
TFDP1, ENSG00000254363, SYT11, PRR36, UGP2, CAPN3, ESS2, LAYN, ENSG00000274605, LINC01743, HLA-DMB, MIR203A, CWF19L2, BCRP2, PREX2, AL358472.4, ENSG00000225864, IL1RN, RIC3-DT, DPYSL5, GSTCD, L1CAM-AS1, ZNF582-DT, NALT1, ACTG1P25,
LAS1L, CCDC174, ENSG00000264093, NBN, C1QTNF9, LMTK1, RPL7P12, AKR1E2, ZNF691, CLK2, AC019254.2, MOSPD2, SMAD5, ENSG00000249352, AL137009.1, ZNF813, TRBV5-7, RCBTB2, MBTD1, RN7SL828P, RPS15P4, AC096577.1, HMMR, RNU4-40P, TMIGD2,
ENSG00000231906, AC055811.1, ENSG00000267184, IMMP2L, UCP2, TOMM5, AC010735.2, ENSG00000264845, MGAT1, CCDC191, ZDHHC20P3, LRCH1, MIR589, AXIN1, AL355994.3, ENSG00000244668, GTF3C2-AS2, ENSG00000261348, MAGEF1, LOC105369515, NTAN1, ADAT1, ENSG00000253111, ENSG00000279923, PTPN13,
MCPH1, AC090753.1, LOC105372321, ZSCAN31, HIST2H2BB, ZBED6, NANS, DNAJC3, RAB24, RAD50, PFKM, ENSG00000279720, TIMM29, RNY1P11, AL731577.2, TEX26-AS1, ENSG00000238344, NTRK3, PDHX, ENSG00000197445, HES5, JAG1, LOC105371712, ENSG00000181977, BLNK,
MRGPRF-AS1, EXOC8, LINC01890, ENSG00000217495, LIMK1, VN1R106P, ENSG00000236714, MIR298, ENSG00000259546, AC128687.2, OAZ1, RNU6-193P, AC095057.2, AL359979.1, RALGPS2, LOC101927572, AC026471.3, GMPR2, EI24, ENSG00000226468, ENSG00000204652, MLIP-IT1, AQP1, AC093206.1, IFI27,
MRPL47, ENSG00000254333, CLDN11, ZC3HAV1L, CSTF3-DT, CNDP1, BTBD18, SKIL, ZBTB32, ENSG00000283627, LOC101927609, BCOR, SLC25A51, SLC12A5-AS1, ENSG00000258655, MADD, C2orf76, H3P36, GNRH2, AC036176.3, ENSG00000267706, SWT1, ANKRD44, AL159153.1, DOC2B,
ENSG00000263096, GSTO1, LOC100421674, ACADL, EVA1CP5, TTC5, QTMAN-AS1, ADH1C, LOC124900323, ENSG00000235790, LUC7L3, UNC5D, ERI3, TSPAN1, SNORA74D, ENSG00000254732, PIGO, ADPRM, AC124276.1, ENSG00000231210, ENSG00000280216, ENSG00000270098, ENSG00000270776, TBP, SYCN,
ENSG00000275033, ITGA10, RELB, ENSG00000226745, CDONP1, RPAP1, MATN3, ENSG00000142539, MT-ND4L, UBE2R2-AS1, IGHG3, ENSG00000259348, ENSG00000271195, CDC50A, RPL13AP25, PIGF, TMEM86A, ORMDL1P1, SFTA2, PLCB2, SNX25, SNORD14D, AGMO, CALCB, TRIM47,
CCDC40, HSP90AA1, AC055717.1, ENSG00000227799, SIPA1L1, MIR3692, EBF2, POLR2I, PIP4P2, AC083841.3, BORCS8, ENSG00000271335, REPIN1, AC139887.1, ENSG00000228737, ENSG00000267779, AC137590.1, THUMPD3-AS1, AVPR1A, ZNF506, JMJD6, AC000403.1, ELOVL1, MINK1, GC,
TMEM161B, GCNT2, MYCBP2, ENSG00000231386, ASCC1, MYRF, KHK, PMS2P3, N4BP3, LINC01770, ENSG00000280399, CCDC32, GDF10, ENSG00000225521, ETV1, RPS6KA2, TIMM8B, FAM133EP, MAP1LC3C, AC008278.1, AC106795.2, NSUN5P2, FBXL13, AC020922.3, ENSG00000227842,
LOC124903101, ENSG00000213786, LINC01766, LAIR1, RNU6-709P, CNTNAP2, AREL1, ENSG00000188280, USP6NL, LINC01711, RBBP7, ARHGEF12, PRKAR1B-AS2, BRCC3, GALR1, AL031280.1, HNRNPA3P8, CBX7, ENSG00000234402, VMAC, PPFIA4, RANBP3, AC024610.2, LUZP2, AC010336.3,
ACSF3, SPC25, LINC02425, KLK2, PHPT1, AL136307.1, MIR5704, GNAS-AS1, AL008718.2, PHF21A, AC114760.2, MIR4455, AC104779.1, C19orf12, AC138646.1, AC022165.1, ZNF436, ENSG00000269540, ASTL, LOC105374901, HERC6, ATM, LOC124900455, ENSG00000224971, ENSG00000231881,
NDUFB4P12, SSR2, UPF3B, AC007601.2, TFIP11, ENSG00000255074, MIR326, RPL31P49, SERPINA5, QSOX2, LOC102723896, RNU1-17P, LINC00942, GABRA4, CLDND1-AS1, RPL6P25, LINC02723, AC026688.2, SMAD3-AS1, SLCO1B3, ENSG00000223621, ENSG00000233487, SPON2, RNA5SP468, TFE3,
ENSG00000199319, ABCB5, AC073957.1, LRRC28, DTNA, ABHD5, ENSG00000271443, VPS45, SLC7A14, HSD17B4, ARHGEF19-AS1, LOC196469, RPS4X, ENSG00000279621, CANT1, DPYS, ENSG00000259160, ITFG2-AS1, ENSG00000267022, OR6D1P, LRP11, USP32, GOPC, MATN2, ENSG00000274446,
AMT, SIGMAR1, FSCN2, RN7SL794P, AC245884.8, ZNF585B, SETBP1, CRNN, AP1M1, MIR137HG, AC023389.1, ENSG00000255104, ZNF649-AS1, GNAT2, TRAPPC2, ENSG00000240103, ENSG00000267299, TADA2B, LEFTY1, SHCBP1, C1orf122, ZSCAN16, ENSG00000223458, PWWP2B, ALG1L8P,
ABRAXAS1, ENSG00000253653, CPLX1, AL445222.1, MIR941-5, AC020978.6, COA7, AL008638.4, ADCK1, NOL7, XPNPEP3, PDE3B, ADAMTSL3, SLC25A1P5, TIRAP-AS1, MEOX1, PCDH20, KRT13, CCP110, SLC38A2-AS1, IL12RB1, RN7SKP130, G6PC3, TMEM258, RNU6-1099P,
AC078960.1, ENSG00000250962, MTND2P40, ENSG00000256844, AC010336.1, SNORA13, RUFY4, ENSG00000256987, IGHV3-21, HIGD1A, REL-DT, ENSG00000279840, CYCTP, C1QTNF4, TOMM40P4, MIR4513, MRPL24, MOCS2, EFHB, ENSG00000253915, ENSG00000272476, ENSG00000258802, ZNHIT3, PIMREG, MAGI2,
MIR5089, CIDECP1, ENSG00000231313, RPL23AP34, SLC26A2, DERL1, ENSG00000270562, GBGT1, APOM, ENSG00000267188, ENSG00000263917, MARCHF1, IGBP1, ENSG00000231991, GRAP2, ENSG00000215785, KIAA0408, LINC03053, RPL22P2, GNPNAT1, PAFAH1B3, SVEP1, ENC1, CFAP184-OT1, ENSG00000213522,
PREP, ENSG00000268754, RB1-DT, ARMC9, ENSG00000227713, KIF15, THBS4-AS1, ENSG00000241318, ENSG00000280744, ANKRD7, DEK, ENSG00000271047, LPCAT1, AC100774.1, ENSG00000175841, PTN, RNU6-559P, MAT2A, LYLDT1, RAB43, LSM5, ENSG00000270549, CARS2, ENSG00000225386, CABP1

Factor: MYCN (MYCN proto-oncogene, bHLH transcription factor)
